Organism: Mus musculus
Source: Alliance of Genome Resources curated wild-type expression
Aspect: anatomical structure

Genes expressed here (7):
- Gsc (goosecoid homeobox): (TS20, RNA in situ) PMID:10330498
- Fgf9 (fibroblast growth factor 9): (TS22, RNA in situ) PMID:10474167; (TS20, RNA in situ) PMID:10474167
- Lyve1 (lymphatic vessel endothelial hyaluronan receptor 1): (TS25, immunohistochemistry) PMID:18816838
- Spire2 (spire type actin nucleation factor 2): (TS23, RNA in situ) PMID:21267068
- Atp1b1 (ATPase, Na+/K+ transporting, beta 1 polypeptide): (TS23, RNA in situ) PMID:21267068
- Tnnt1 (troponin T1, skeletal, slow): (TS20, RNA in situ) PMID:19578715; (TS21, RNA in situ) PMID:11331973
- Kcne1 (potassium voltage-gated channel, Isk-related subfamily, member 1): (TS20, RNA in situ) PMID:11557234

Structure: interventricular groove
Identifier: EMAPA:17336
Parent terms: part of heart ventricle
